Organism: Sus scrofa
Source: Gene Ontology annotations
Aspect: cellular component
Evidence codes: IBA biological aspect of ancestor; IEA electronic annotation; ISS sequence or structural similarity

Genes annotated directly (3):
- MYOD1 (myogenic differentiation 1): part of, IEA; ISS
- HIF3A (hypoxia inducible factor 3 subunit alpha): part of, IEA; IBA
- SMAD3 (SMAD family member 3): part of, IEA; ISS

Genes annotated directly: part of, IBA; IEA (18):
SKOR1 NFATC2 JUN TEAD4 NPAS4 NFATC4 MED25 RBL2 RARG LDB1 DACH1 RBL1 SUB1 TCF3 TEAD3 ATF7IP TEAD2 EP300

Genes annotated directly: part of, IEA (135):
SMAD1, RXRA, CREB1, TAF4B, NR2E3, HOXA11, GATA1, MED27, BARX2, ALX4, FOXP4, ASCL5, HES6, NCOA2, HOXB13, PRKDC, PKNOX1, ATF5, POU5F1, SOX8, E2F4, FOXH1, E2F5, HAX1, PBX1,
TAF7, NR6A1, RFX3, LHX1, TCF21, KLF5, KAT5, PITX2, TFDP1, NR1I2, SMAD9, YAP1, ARNT2, HAND2, HELT, MAFB, DMBX1, RELA, POU3F2, LEF1, E2F8, CDK2, ASCL4, SNAI3, TFDP2,
HCLS1, RBM14, SMAD2, HOXD12, LBX1, SATB2, TBX5, CTNNB1, MEIS1, GSC, BSX, HOXA9, E2F6, E2F3, CREG1, ALX1, POU3F1, ONECUT3, E2F1, TP73, PBX3, TAF4, SMAD4, XRCC6, SSBP3,
RBPJ, GATA6, TP63, NPAS2, FOXP3, TFEB, LHX3, NKX2-1, POU4F2, POU2F3, SIN3A, TAL1, BMAL1, SOX17, WWTR1, SOX4, MSX1, NFYC, ESR1, ATF4, PBXIP1, NAA15, PUS1, FOXE3, EPAS1,
RARA, SNF8, CLOCK, MED17, ZFHX3, E2F2, PARP1, LMO2, FOXF2, MTA2, PTF1A, PBX2, ZFPM1, BMAL2, SMAD5, HOXA10, MLXIPL, RBPJL, NFYB, RB1, MED7, SOX9, TFAP2D, NCOA1, SOX14,
AATF, SOX18, SMAD7, CEBPA, ARNT, HDAC9, CDK4, GCM1, E2F7, SMAD6

Genes annotated directly: part of, IBA (41):
PTOV1, TLE3, A0A4X1U5U3, TLE7, SIX6, TLE1, SKI, DACH2, NR4A1, SIX5, TLE4, MED23, TLE2, RCOR2, ZNF541, LOC102158190, ZNF662, RCOR1, NR4A2, TCF12, PROP1, HIF1A, MIDEAS, SIX2, TRERF1,
SKOR2, CREBBP, LDB2, JUNB, GPS2, RCOR3, SIX4, NFATC1, NFAT5, F1S1P4, LOC100157664, ATF7IP2, RARB, NFATC3, SKIL, SIX3

Further genes annotated to more specific terms (233):
A0A286ZZK3 A0A287ALP7 A0A287ARI6 A0A287B4W4 A0A287BPL9 A0A8W4FA63 A0A8W4FBP4 A0A8W4FLZ6 ADNP ANKHD1 ANKRD17 ARID4A ASCL2 ATF2 ATF3 ATF6 ATF6B ATF7 BACH1 BACH2 BATF BATF2 BATF3 BCL9 BCL9L
BDP1 BIN1 BRF1 BRF2 CBFB CCND1 CCNH CDK2AP1 CDK2AP2 CDK7 CDX2 CEBPD CEBPE CEBPG CHD3 CHD4 CHD5 CORO2A CREB3 CREBZF CRY2 CTNNBIP1 DBP DDX20 DEAF1
DEPDC1 DR1 ELANE ERCC3 ETV3 F1RTW1 FOSL1 FOSL2 FOXO3 GATA4 GATAD2A GATAD2B GEMIN5 GFI1 GLI3 GMNN GTF2A1 GTF2A1L GTF2A2 GTF2B GTF2E1 GTF2E2 GTF2F1 GTF2F2 GTF2H1
GTF2H2C GTF2H3 GTF2H4 GTF2H5 GTF3C1 GTF3C2 GTF3C3 GTF3C4 GTF3C5 GTF3C6 H1-0 HAND1 HDAC1 HDAC2 HDAC3 HDX HEY2 HIPK2 HLF HLTF HOXB9 HOXC9 HYAL2 ING2 INSM1
INSM2 IRF9 JAZF1 KAT2A KDM1A LIN37 LIN52 LIN54 LIN9 LOC102165761 MAF MAFF MAFG MAML1 MBD2 MBD3 MDM2 MED1 MED10 MED11 MED14 MED15 MED16 MED18 MED20
MED21 MED22 MED28 MED30 MED31 MED4 MED6 MED8 MED9 MEN1 MIER1 MNAT1 MNT MTA1 MTA3 MXD1 MXD3 MYC MYCN MYF5 MYF6 MYOG NCOR1 NCOR2 NEUROD1
NFE2 NFE2L2 NFE2L3 NFIL3 NFYA NKX2-5 NONO NOTCH1 NR0B2 NR1H2 NR1H3 NR1H4 NR5A1 NR5A2 PHF12 POU1F1 POU2AF1 POU2F1 POU2F2 POU3F3 POU3F4 POU4F1 POU4F3 POU6F1 POU6F2
PPARA PPARD PRDM10 PSPC1 PYGO1 RBBP4 RBBP7 RBBP8 RELB RFX5 RUNX3 RXRB RXRG SFPQ SLC2A12 SNAPC1 SNAPC2 SNAPC3 SNAPC4 SNAPC5 SP1 STAT1 STAT2 STAT3 STAT5A
STAT5B TADA3 TAF10 TAF11 TAF12 TAF13 TAF1A TAF1B TAF1C TAF1D TAF2 TAF3 TAF5 TAF5L TAF6 TAF6L TAF7L TAF8 TAF9 TAF9B TBL1XR1 TCEA1 TCF15 TCF7L1 TCF7L2
TFAP4 THRA THRB TRIM28 VDR WWOX XBP1 ZBTB16

GO term: transcription regulator complex
A protein complex that is capable of associating with DNA by direct binding, or via other DNA-binding proteins or complexes, and regulating transcription.
Identifier: GO:0005667
Parent terms: is a protein-containing complex
Child terms with annotated genes: RNA polymerase I transcription regulator complex (4); NuRD complex (16); transcription repressor complex (61); snRNA-activating protein complex (5); RNA polymerase II transcription regulator complex (215); RNA polymerase III transcription regulator complex (9); CHOP-ATF3 complex (1)
